Relations of Homo sapiens GAGE13 in curated interaction databases, through Pathway Commons

GAGE13 interacts with APEX1 (BioGRID) [PMID 28986522].